microRNA set: muscular disease
Species: Mus musculus
Database: miEAA, MNDR mature

microRNAs (6):
mmu-miR-30b-5p, mmu-miR-30a-5p, mmu-miR-30e-5p, mmu-miR-431-5p, mmu-miR-30d-5p, mmu-miR-30c-5p
